GO term: cGAS/STING signaling pathway
Species: Bos taurus
Database: Gene Ontology annotations
Description: The series of molecular signals initiated by the binding of a double-stranded DNA or RNA from another organism to cytosolic cyclic GMP-AMP (cGAMP) synthase (cGAS) that activates innate immune responses through production of the second messenger cGAMP, which activates the adaptor STING.
Identifier: GO:0140896
Parent terms: is a cytoplasmic pattern recognition receptor signaling pathway
Aspect: biological process
Evidence codes: IEA electronic annotation; ISS sequence or structural similarity

Genes annotated directly (3):
- STING1 (stimulator of interferon response cGAMP interactor 1): involved in, IEA; ISS
- CGAS (cyclic GMP-AMP synthase): involved in, ISS; IEA
- DDX41 (DEAD-box helicase 41): involved in, IEA
